# Defective CYP11B2 causes Corticosterone methyloxidase 1 deficiency (CMO-1 deficiency)

Organism: Homo sapiens
Source: Harmonizome dataset Reactome Pathways
Set type: pathway
Association: protein-pathway associations from curated pathways
Measurement: association by literature curation

Genes (78):
- CYP4A11 (cytochrome P450 family 4 subfamily A member 11)
- CYP7A1 (cytochrome P450 family 7 subfamily A member 1)
- CYP2E1 (cytochrome P450 family 2 subfamily E member 1)
- CYP8B1 (cytochrome P450 family 8 subfamily B member 1)
- CYP2C8 (cytochrome P450 family 2 subfamily C member 8)
- ADH1B (alcohol dehydrogenase 1B (class I), beta polypeptide)
- CYP4F3 (cytochrome P450 family 4 subfamily F member 3)
- FDXR (ferredoxin reductase)
- POMC (proopiomelanocortin)
- CYP2B6 (cytochrome P450 family 2 subfamily B member 6)
- CYP27B1 (cytochrome P450 family 27 subfamily B member 1)
- FMO3 (flavin containing dimethylaniline monoxygenase 3)
- PTGIS (prostaglandin I2 synthase)
- CYP4F2 (cytochrome P450 family 4 subfamily F member 2)
- CYP3A7 (cytochrome P450 family 3 subfamily A member 7)
- CYP7B1 (cytochrome P450 family 7 subfamily B member 1)
- CYP11A1 (cytochrome P450 family 11 subfamily A member 1)
- CYP4F8 (cytochrome P450 family 4 subfamily F member 8)
- MAOB (monoamine oxidase B)
- CYP11B2 (cytochrome P450 family 11 subfamily B member 2)
- CYP2A13 (cytochrome P450 family 2 subfamily A member 13)
- CYP2C18 (cytochrome P450 family 2 subfamily C member 18)
- NR1H4 (nuclear receptor subfamily 1 group H member 4)
- CYP2S1 (cytochrome P450 family 2 subfamily S member 1)
- ACSS2 (acyl-CoA synthetase short chain family member 2)
- CYP3A43 (cytochrome P450 family 3 subfamily A member 43)
- CYP4A22 (cytochrome P450 family 4 subfamily A member 22)
- CYP26B1 (cytochrome P450 family 26 subfamily B member 1)
- ADH1A (alcohol dehydrogenase 1A (class I), alpha polypeptide)
- ADH7 (alcohol dehydrogenase 7 (class IV), mu or sigma polypeptide)
- CYP4F11 (cytochrome P450 family 4 subfamily F member 11)
- CYP46A1 (cytochrome P450 family 46 subfamily A member 1)
- CYP51A1 (cytochrome P450 family 51 subfamily A member 1)
- CYP19A1 (cytochrome P450 family 19 subfamily A member 1)
- CYP2C19 (cytochrome P450 family 2 subfamily C member 19)
- CYP2A7 (cytochrome P450 family 2 subfamily A member 7)
- FDX1 (ferredoxin 1)
- ADH4 (alcohol dehydrogenase 4 (class II), pi polypeptide)
- CYP2W1 (cytochrome P450 family 2 subfamily W member 1)
- NCOA2 (nuclear receptor coactivator 2)
- CYP4F22 (cytochrome P450 family 4 subfamily F member 22)
- ADH6 (alcohol dehydrogenase 6 (class V))
- CYP27A1 (cytochrome P450 family 27 subfamily A member 1)
- CYP21A2 (cytochrome P450 family 21 subfamily A member 2)
- CYP1A1 (cytochrome P450 family 1 subfamily A member 1)
- CYP2J2 (cytochrome P450 family 2 subfamily J member 2)
- CYP2D6 (cytochrome P450 family 2 subfamily D member 6 (gene/pseudogene))
- FMO2 (flavin containing dimethylaniline monoxygenase 2)
- CYP2U1 (cytochrome P450 family 2 subfamily U member 1)
- CYP1B1 (cytochrome P450 family 1 subfamily B member 1)
- FMO1 (flavin containing dimethylaniline monoxygenase 1)
- ALDH2 (aldehyde dehydrogenase 2 family member)
- CYP26C1 (cytochrome P450 family 26 subfamily C member 1)
- ADH1C (alcohol dehydrogenase 1C (class I), gamma polypeptide)
- CYP24A1 (cytochrome P450 family 24 subfamily A member 1)
- CYP26A1 (cytochrome P450 family 26 subfamily A member 1)
- RXRA (retinoid X receptor alpha)
- TBXAS1 (thromboxane A synthase 1)
- CYP39A1 (cytochrome P450 family 39 subfamily A member 1)
- PTGS1 (prostaglandin-endoperoxide synthase 1)
- PAOX (polyamine oxidase)
- CYP1A2 (cytochrome P450 family 1 subfamily A member 2)
- CYP17A1 (cytochrome P450 family 17 subfamily A member 1)
- CYP2C9 (cytochrome P450 family 2 subfamily C member 9)
- CYP2A6 (cytochrome P450 family 2 subfamily A member 6)
- NCOA1 (nuclear receptor coactivator 1)
- FDX2 (ferredoxin 2)
- SMOX (spermine oxidase)
- ALDH1A1 (aldehyde dehydrogenase 1 family member A1)
- CYP11B1 (cytochrome P450 family 11 subfamily B member 1)
- CYP3A5 (cytochrome P450 family 3 subfamily A member 5)
- CYP2R1 (cytochrome P450 family 2 subfamily R member 1)
- CYP4F12 (cytochrome P450 family 4 subfamily F member 12)
- CYP3A4 (cytochrome P450 family 3 subfamily A member 4)
- ACSS1 (acyl-CoA synthetase short chain family member 1)
- CYP2F1 (cytochrome P450 family 2 subfamily F member 1)
- CYP4B1 (cytochrome P450 family 4 subfamily B member 1)
- MAOA (monoamine oxidase A)
